GO term: citrate transmembrane transporter activity
Species: Sus scrofa
Database: Gene Ontology annotations
Description: Enables the transfer of citrate, 2-hydroxy-1,2,3-propanetricarboxylate, from one side of a membrane to the other.
Identifier: GO:0015137
Parent terms: is a tricarboxylic acid transmembrane transporter activity
Child terms with annotated genes: citrate secondary active transmembrane transporter activity (1)
Aspect: molecular function
Evidence codes: IBA biological aspect of ancestor; IEA electronic annotation

Genes annotated directly (3):
- SLC13A2 (solute carrier family 13 member 2): enables, IEA
- SLC13A5 (solute carrier family 13 member 5): enables, IBA; IEA
- SLC35G1 (solute carrier family 35 member G1): enables, IEA

Further genes annotated to more specific terms (1):
- SLC25A1 (solute carrier family 25 member 1)
